# drosophila

Organism: Homo sapiens
Source: Harmonizome dataset Phosphosite Textmining Biological Term Annotations
Set type: biological term
Association: protein-biological term associations by occurrence of biological term in abstracts of publications describing phosphosite on protein
Measurement: association by text-mining

Genes (135):
AKT1, ANKRD6, APP, ASF1A, ASF1B, ATM, ATXN1, AURKA, AURKB, AXIN1, BANF1, BORA, BRAF, CACNG2, CAMK1, CAMK2A, CD247, CD3E, CD79A, CDC37, CDK1, CDK2, CFL1, CHEK1, CORO1B,
CREB1, CTNNB1, CUX1, DAB1, DOK1, DYNLL1, DYRK1A, E2F1, EIF2AK3, EIF2S1, ENAH, EPHB1, ESR1, EZR, FMR1, FOXO1, GLI1, GLI3, GRIN2B, GSK3B, H2AX, H3C1, IL1R1, IL6ST, ILK,
IRAK1, IRF3, KSR1, LATS1, LATS2, LLGL1, LLGL2, LRP6, MAP2K1, MAP2K2, MAP3K5, MAPK1, MAPK14, MAPK3, MAPK8, MAPT, MARK2, MARK3, MET, MKLN1, MOB1B, MSN, NEK9, NFKBIA, NFKBIB,
NFKBIE, NIFK, NME1, NUMB, NUMBL, PAK1, PAK5, PARD3, PCGF6, PER1, PER2, PIN1, PITPNM1, PLCG1, PLCG2, POLR2A, PPP1CA, PRKAA1, PTK2, PTPN11, PXN, RAF1, RAPH1, RELA, RELB,
RET, RHOT1, RHOT2, ROBO1, RPS19, RPS6, RPS6KB1, SCN1B, SHC3, SIK3, SMAD1, SMAD3, SMC1A, SNAI1, SNCA, SNX18, SP1, SPRY2, SSH1, STAT3, STK11, STK3, STK38, STK4, STXBP3,
SUMO1, TACC3, TARDBP, TLR3, TP53, TRIO, TSPY1, WWC1, WWTR1, YAP1
